Compound: CGP-20712
Species: Homo sapiens
Database: Probes & Drugs

Targets (8):
- ADRB1 (adrenoceptor beta 1): antagonist; biochemical pActivity 8.7; cellular pActivity 8.94
- ADRB2 (adrenoceptor beta 2): biochemical pActivity 5.75; cellular pActivity 5.83
- ADRB3 (adrenoceptor beta 3): antagonist; biochemical pActivity 5.4; cellular pActivity 5.2
- ALDH1A1 (aldehyde dehydrogenase 1 family member A1): biochemical pActivity 4.4
- HPGD (15-hydroxyprostaglandin dehydrogenase): biochemical pActivity 4.4
- HTR1A (5-hydroxytryptamine receptor 1A): biochemical pActivity 5.13
- KDM4E (lysine demethylase 4E): biochemical pActivity 4.47
- PMP22 (peripheral myelin protein 22): biochemical pActivity 4.12
